Mouse 120 DG
Mus musculus, Enrichr library Allen Brain Atlas 10x scRNA 2021

Set type: marker genes of a cell type
Resource: https://portal.brain-map.org/

Up-regulated or higher (160):
Mt1, Mapk4, Tra2b, Sox11, C2cd2l, Rnf128, Kmt5a, GM26699, Rai2, Dipk1a, Ank3, Megf11, Ippk, Sertm1, Erc1, Snhg6, Pde4dip, Jarid2, Gadd45b, Kcna4, Rab11fip3, Fth1, Nt5dc3, Arxes1, Rai1,
Ppp4r4, Zng1, Anxa11, Zfp1, Naa50, St7, Spry2, Ago2, Rwdd1, Hectd2, Mir670hg, Pno1, Maml3, Nptx2, Sipa1l3, Plekha2, Rbm15, Fgfr1, Med13, Samd4, Ube2g1, Plekhg5, Fbxo33, Rgs7, Btbd3,
Dnajb5, Adamts3, Lmo7, Rpl41, Sf3b1, Arhgap39, Fam110b, Brinp1, Arf4, Acap2, Sfpq, Noct, Naf1, Kcna1, Pdzd2, Crtac1, Epha10, Epha7, Srxn1, Dot1l, Pabpc1, Bloc1s4, Htr4, Tamalin, Ddx21,
Smyd4, Dmxl1, Ccdc73, Emc6, Ppp4r2, Dock10, Zfp277, Ccdc59, Adgrl3, Cop1, Gpc4, Ivns1abp, Synpo, Jph1, Rnd3, Gm28376, Wipf3, Kcnk1, Rpa1, Cdk11b, Kcnj4, Kcnc3, Trank1, Dcun1d5, Ptprz1,
Mob1b, Lingo3, Dlgap2, Kcnj6, Akap13, Tpt1, Slc6a8, Etv3, Stk40, Acsl4, Pcdh8, Tfdp1, Blmh, Bdnf, Cemip2, Ythdc2, Slc6a6, Jun, Prpf38b, Fmnl1, Mcmbp, Maml2, Rbbp7, Arc, Inhba,
Sult2b1, Rps2, Yrdc, Slitrk3, Ppp1r16b, Sgk1, Ptgs2, Stx3, Per2, Fosl2, Snrnp40, Mbd2, Rfx3, Pak6, Rnf19a, Tll1, Pcnx1, Tlcd2, Usp2, GM47283, Ifrd1, Ppfia2, Kbtbd11, Hsd17b12, Rab40b,
Ankrd13a, Ski, Gadd45g, Tsc22d2, Odc1, Tanc1, Tet3, Trpm3, Pfn1, Sdf2l1

Down-regulated or lower (442):
1500011B03Rik, 1700030F04Rik, Acot7, Adam22, Adar, Ahi1, Akap11, Akap6, Akap9, Akt3, Aktip, Amph, Anapc11, Ank, Ankrd12, Ankrd46, Apc, Aplp2, Araf, Arb2a, Arfgef3, Arhgap26, Arhgef4, Arl2bp, Arl6ip1,
Arl8a, Asic2, Astn1, Atcay, Atf2, Atp2b2, Atp6ap1, Atp6v0e2, Atp6v1g1, Atp9a, Bag1, Bcas3, Bicd1, Bmerb1, Bnip3l, Bpnt2, Btbd1, Cacna1b, Cacna1d, Cadm3, Cadps, Camk1d, Camk4, Camta1, Cbarp,
Cbx1, Cbx5, Ccdc124, Ccdc88a, Cd47, Cdadc1, Cdk14, Cdk5r1, Cdr1os, Cds2, Cend1, Cep20, Cers4, Cfl2, Chchd10, Chd2, Chl1, Cisd1, Clasp2, Clip3, Clstn1, Cntn1, Cntn4, Cntnap2, Coa3,
Copg1, Cox7a2l, Cpeb3, Cplane1, Cplx1, Ctdspl2, Ctnna2, Ctsb, Cyrib, Dcaf7, Ddah1, Ddhd2, Dennd1a, Dennd5b, Dis3l2, Dmd, Dnaaf9, Dnajb14, Dnajc6, Dnm1, Dnm1l, Dnm3, Dock9, Dpm2, Dpysl2,
Dscam, Dst, Dync1li2, Dynlrb1, Dynlt3, Eef1a2, Eef1g, Ehbp1, Ei24, Eid1, Eif1b, Eif3f, Eif3h, Elavl3, Elof1, Emc10, Eml6, Erp29, Exoc4, Exoc6b, Faim2, Fam171b, Fbxo9, Fgf12, Fis1,
Fkbp8, Fmn2, Frmd4a, Frrs1l, Fry, Ftl1, Fto, Ftx, Fut9, Rufy3, G3bp2, Gabbr2, Gad1, Gas7, Gdap1, Gdi1, Ggps1, Glrb, Gm10036, Gm10684, GM26848, Gm4131, Gm43713, Gm6563, Gm9493,
Gmps, Gnai1, Gng3, Gnl3l, Golgb1, Got2, Gpatch8, Gria4, Grip1, Guk1, H2bc27, Hdgf, Hdgfl3, Hectd4, Hecw1, Hecw2, Helz, Herc1, Hint1, Hivep3, Hk1, Hnrnph3, Hp1bp3, Idh3a, Ids,
Igip, Immp1l, Impact, Iqcb1, Iscu, Itfg1, Itm2b, Itm2c, Kcnb2, Kcnh7, Kcnq3, Khdrbs3, Kidins220, Kif21a, Kif3c, Kif5c, Kifap3, Klc1, Klhdc10, Kmt2a, Lamtor2, Lamtor5, Lmbrd1, Lonrf2, Lrba,
Ly6h, Lztfl1, Macf1, Map7d2, Mapk8, Mapk8ip2, Mcrip1, Mdh1, Mff, Micu3, Mien1, Mir9-2hg, Mrpl43, Mrps24, Mrps33, Mtcl1, Mtcl3, Mtif2, Mtln, Myl12b, Myo5a, Mzt1, Naca, Nalcn, Nap1l5,
Napb, Napg, Nav2, Nav3, Ncoa1, Ncoa7, Ndrg3, Ndufa6, Ndufa7, Ndufb5, Necap1, Nedd4, Nenf, Nicol1, Nisch, Nlgn3, Nmnat2, Npepps, Nrsn1, Nsg1, Oaz2, Ociad1, Ogfrl1, Ogt, Pacsin1,
Pak3, Pbx1, Pcif1, Pclo, Pcmt1, Pcyt2, Pea15a, Peg3, Pfdn5, Pgm2l1, Pgrmc1, Phactr1, Phc3, Phf14, Pik3ca, Pak1, Plekhb2, Pnisr, Pnkd, Polr2m, Ppm1a, Ppp2r1a, Ppp2r2c, Prkaca, Prkacb,
Prkar1b, Prkcz, Prkn, Psip1, Ptpn9, Ptprn2, Ptprs, Pura, Purg, Rab11b, Rab11fip4, Rab12, Rab3a, Rab3c, Rab5b, Rabgap1, Rac1, Ralyl, Rap1gds1, Raph1, Rbfox2, Rbfox3, Reep1, Reep5, Reps2,
Rere, Rims2, Rit2, Rmdn1, Rnf11, Rnf14, Rnf157, Rnf187, Rnf227, Rnf41, Robo1, Rora, Rpl10a, Rpl11, Rpl17, Rpl18, Rpl23a, Rpl27-ps3, Rpl28, Rpl37a, Rpl39, Rpl7, Rps18, Rps18-ps5, Rps4x,
Rps7, Rps9, Rsrp1, Rtraf, Samd12, Sbf2, Scai, Scamp1, Scamp5, Scmh1, Scn2b, Scoc, Sel1l, Selenok, Septin7, Serp2, Serpini1, Sez6l2, Sh3gl2, Slc12a5, Slc22a17, Slc24a5, Slc25a12, Slc25a23, Slc30a9,
Slc38a1, Slc8a1, Smarca2, Smim10l1, Smim48, Snap47, Snhg11, Snph, Snrk, Snx10, Sod1, Sorbs1, Spaca7b, Spag9, Spin1, Spock2, Spop, Srcin1, Add1, Srgap3, Srpk2, St8sia3, Stag2, Stau2, Stim1,
Stmn1, Stmn3, Stx12, Stxbp5l, Sult4a1, Sumf1, Sv2a, Svop, Swi5, Syngr1, Syngr3, Syt11, Taok3, Tbce, Tbck, Tcf20, Tecr, Tenm4, Thrb, Thy1, Tia1, Tjp1, Tle5, Tmbim6, Tmem106b,
Tmem191, Tmod2, Tmx4, Tnrc6b, Tomm20, Tpi1, Tpr, Trappc6b, Trappc9, Trim37, Trim44, Tsc1, Tsc22d1, Tsn, Tspan13, Tspyl4, Tub, Tubb4a, Tubb5, Tusc3, Tut4, Uchl1, Ulk2, Upp2, Uri1,
Usp22, Vezt, Vps13b, Vsnl1, Vti1b, Wbp2, Wdfy3, Wdr7, Xrn1, Ylpm1, Zbtb7a, Zcchc18, Zdhhc17, Zfp292, Zfp329, Zfp532, Zscan26
